Organism: Mus musculus
Source: miEAA, miRPathDB GO Biological process mature

microRNAs (2):
- mmu-miR-1960
- mmu-miR-682

microRNA set: regulation of cellular protein catabolic process
